eye pigment granule organization
Xenopus tropicalis, Gene Ontology annotations

A process that is carried out at the cellular level which results in the assembly, arrangement of constituent parts, or disassembly of intracellular pigment storage granules in the eye.

Identifier: GO:0008057
Synonyms: eye pigment granule organisation
Parent terms: is a pigment granule organization
Aspect: biological process
Evidence codes: IMP mutant phenotype

Genes annotated directly (1):
- shroom2 (shroom family member 2): acts upstream of or within, IMP PMID:16987870
